Organism: Homo sapiens
Source: miEAA, GO Annotations indirect mature

microRNAs (71):
- hsa-let-7a-5p
- hsa-let-7b-5p
- hsa-let-7c-5p
- hsa-let-7d-5p
- hsa-let-7e-5p
- hsa-let-7f-5p
- hsa-let-7g-5p
- hsa-let-7i-5p
- hsa-miR-1273h-5p
- hsa-miR-1276
- hsa-miR-1282
- hsa-miR-1288-3p
- hsa-miR-1321
- hsa-miR-149-3p
- hsa-miR-1827
- hsa-miR-202-3p
- hsa-miR-24-3p
- hsa-miR-30b-3p
- hsa-miR-30c-1-3p
- hsa-miR-30c-2-3p
- hsa-miR-3162-5p
- hsa-miR-3169
- hsa-miR-3689a-3p
- hsa-miR-3689b-3p
- hsa-miR-3689c
- hsa-miR-3929
- hsa-miR-4266
- hsa-miR-4284
- hsa-miR-4311
- hsa-miR-4458
- hsa-miR-4478
- hsa-miR-4500
- hsa-miR-4649-3p
- hsa-miR-4695-5p
- hsa-miR-4722-5p
- hsa-miR-4728-5p
- hsa-miR-4739
- hsa-miR-4756-5p
- hsa-miR-4768-3p
- hsa-miR-4779
- hsa-miR-485-5p
- hsa-miR-500a-5p
- hsa-miR-5690
- hsa-miR-5693
- hsa-miR-5707
- hsa-miR-583
- hsa-miR-6089
- hsa-miR-627-5p
- hsa-miR-6499-5p
- hsa-miR-665
- hsa-miR-6760-5p
- hsa-miR-6779-5p
- hsa-miR-6780a-5p
- hsa-miR-6785-5p
- hsa-miR-6788-5p
- hsa-miR-6799-5p
- hsa-miR-6808-5p
- hsa-miR-6840-3p
- hsa-miR-6883-5p
- hsa-miR-6884-5p
- hsa-miR-6893-5p
- hsa-miR-7106-5p
- hsa-miR-7154-3p
- hsa-miR-7160-5p
- hsa-miR-7162-3p
- hsa-miR-8081
- hsa-miR-887-5p
- hsa-miR-890
- hsa-miR-937-5p
- hsa-miR-940
- hsa-miR-98-5p

microRNA set: tRNA methylthiolation (GO:0035600)
